# NB1643

Organism: Homo sapiens
Source: Harmonizome dataset DepMap CRISPR Gene Dependency
Set type: cell line
Association: gene-cell line associations by sensitivity of cell line to gene knockdown
Measurement: relative cell proliferation

Neuroblastoma cell line (Cancer Dependency Map)

Genes (1044):
TNNT3, CFHR1, EHBP1, SLC43A2, TNFRSF10A, GNPTG, SNX2, PBX1, RHOB, CDK5RAP1, CYP27A1, NARF, MYH15, FOXI2, DENND5A, TSPOAP1, ERICH1, MSH4, ATXN1, GPR18, ZFYVE21, VIPR2, MEIS2, RAB8B, DST,
TTC39C, VGLL4, PLEKHG1, CYP4A11, PRDM8, TBCEL, GFAP, ALK, STOML1, KIR3DL1, KLHL7, UGGT1, PCDHB6, COL13A1, TLCD5, RWDD2A, BTBD8, RNF213, HRC, TOM1L1, PDHA2, MAPK13, STYK1, CRYGN, PTPRR,
SAAL1, INPP5E, TLE6, MKNK2, SERPINA12, SOX11, TMEM214, NREP, GM2A, TBX21, RGL2, PDE2A, PAXX, ZKSCAN1, ATG4D, TRIM39, ADM, TREML2, SMKR1, TTLL1, CFHR3, DPH7, GADD45A, ZNF133, CRYGB,
LRRC41, ZC3H14, HRH2, PARVG, S100A4, TPM1, IGSF9B, HCN3, ADAT1, CLCA4, CEP295NL, CTSH, PODN, RNF146, EBF2, SPINT3, SP8, JRKL, LILRB1, LMF1, EEF1AKMT4, PCDHB11, TSNAXIP1, QSOX1, UTS2R,
ZNF763, TMEM140, SLC2A12, RP1L1, CCDC24, ZMYND15, ZC3H7B, COL18A1, HOXB7, CST9, PLIN3, KRTCAP3, CC2D2A, GFRA2, CAPN9, CLHC1, MBD5, TMEM86B, LHX1, B9D2, FBF1, FAXDC2, NCAN, OR4C3, UNC93A,
PHLDB3, SLC6A9, FNIP2, KIF21B, RARRES2, TBX18, TULP1, WNT10A, ERC1, WBP2, CACUL1, DYNLT1, IRX3, AKIP1, FAM171A1, CHD7, GJC1, SNX8, SLITRK5, HRH4, CRB1, TMEM239, GUCD1, CACNA1A, GABRE,
SIRAL2, TMEM86A, ZDHHC21, HDAC2, IGFALS, PCDHB2, GABRR1, CDKL1, ARV1, SPACA3, ENKD1, TMEM169, SLC38A7, LAMC2, LURAP1, SERPINB7, ATL1, EIF4E3, ETNPPL, GLIS1, RDH13, TEX14, EVI5, STX16, DUSP8,
SYCP3, PRCD, HSD17B11, ACSS1, MSI2, ISL1, AKR1B1, DTD2, TSPAN33, JPT2, ASCL1, UBAP1L, PRSS38, BAG3, BCAP29, SLC16A9, CNTN4, SLC37A2, ARHGAP28, SLC9A6, RAB3B, SLC44A3, VIP, CLDN7, SLC71A1,
FLG2, TPMT, ENTREP3, ZAR1L, HPF1, TRIM15, SLC23A1, DCST1, NT5C, SMYD3, TRAK1, ACTN2, MARCHF4, FRMD6, CD320, ESRRG, RHBDF2, ADCY8, SHROOM2, PHOX2A, C2, CCDC15, TMBIM1, HEXA, SLC28A3,
C1QTNF1, PTX4, DLGAP2, HNRNPLL, DERA, PCDH19, S1PR5, PCDHGA5, DYTN, TMEM184A, KCNC4, ZNF695, SMIM15, GPX7, CACNA1H, ERV3-1, RNF214, MAGI2, ATP6V0A4, LRGUK, KATNAL1, SCPEP1, PCTP, RNF220, APBA3,
DLX6, GSTM5, POMT2, ZNF585B, RAB30, DRC8, BOLL, LEPROT, UCMA, ARSL, DCT, DLX5, MOB3A, MMAA, ZNF783, GRIN3B, DRC4, ARHGAP25, LIPE, METTL21C, ANO5, SNTG2, KIF26B, TRIM21, BPIFB3,
INHBC, TACR1, OR10A3, GRID1, TMEM131, SIMC1, MAP7, SEC16B, MEI4, SLC19A3, PTPN21, OSGIN1, DAB1, SBK1, VCAM1, SMO, HYLS1, GRM6, FRMD3, SLC10A4, OR8B4, OPRK1, ZNF212, TMEM69, TIGD7,
RAB17, MAB21L4, C2CD4C, CNDP1, APOC1, NEUROG3, PTPRF, CD164, HOXD8, SLC35D1, PCDHA4, ASPSCR1, PTF1A, ZSCAN5A, NR0B1, DHDH, HIPK1, LIN28B, ID2, CHD3, ZKSCAN8, TMC2, PRKCE, CYP2A6, CEACAM19,
CPB1, REEP5, CALN1, GALNTL6, HOXC5, TKTL1, CYP4F11, PAWR, LDLRAD1, POU2F1, CDKAL1, PNKD, KLK13, QPRT, OR10G8, ERMARD, KIFC2, KL, DOCK4, SPPL2C, KLC4, PHOX2B, TTC36, BMP1, TUBB2B,
KCTD2, MTARC1, STK39, CBX2, AFF3, ANTXRL, SPOPL, PICK1, CTNNAL1, SNX7, OR5H2, COXFA4L3, IAH1, SMTNL2, METTL21A, CD79B, KCNK9, KPNA7, ASL, CHN2, GAPVD1, LAX1, UNC79, C1QTNF5, COL15A1,
EPHX4, RPH3A, ANKRD40, ARSF, ADGRG6, FRMD7, NME3, GRINA, ANKZF1, NRIP2, NPHS2, QRFPR, DBT, PPARD, TFAP2B, CA8, ALOX15, P3H1, TRABD, DMRTA2, SLCO6A1, POMT1, HCFC2, WNT7A, PAPPA,
SMTN, DSP, RSAD2, STX10, SSTR2, KIAA0232, GPRC5D, PCDHGB3, PLPPR1, P2RX7, TPP2, ASB10, DCAKD, RPL22L1, TAAR5, MAP3K1, HSD3B1, SUOX, CSTL1, OR6C4, ADPRH, SNED1, GRM5, H3-5, IL7R,
ENGASE, PCDHGC3, TM4SF5, RAB31, KRT4, RIPOR2, WBP2NL, RAB22A, MBD3, PYGM, TWF2, WWC1, RYR1, TMEM91, SLC6A17, FBLN1, INF2, ABCA8, GPD1, GOLGA5, DCLK3, SMYD2, SOCS1, NUDT12, MZT2B,
RRP1B, CNTROB, CYBA, DHRS1, PROM2, HMX1, UBE2QL1, PGLYRP1, UGT1A3, PANK3, WDR54, DEPDC1, FREM3, CHAC1, CFAP276, ACTA1, GNAQ, LRP1B, IFI44L, GRIN2B, EN1, ITGB2, SNAP91, IQGAP3, SLC25A20,
PGM1, C2orf78, ACOT13, YIPF7, BLID, NONO, SARDH, CYP2A7, CFAP251, IL12RB2, ZFPM1, COPS9, FAM91A1, MAPKBP1, ZNF706, TCFL5, NEGR1, TMTC2, TM6SF1, ENO3, PLPP7, NRCAM, KCNK3, RUFY1, HYI,
RAB27A, CD99L2, MYL12A, IL22RA2, SAMD15, EFCAB7, INMT, POGLUT1, ZNF70, DDX19B, PPP5C, FRY, GBP3, DDB2, TFF1, DECR1, ALDH1A1, TMEM205, ZFAND5, FAM53A, SCYL2, OR1C1, PATJ, SLC10A3, PUM2,
VASH2, COL8A1, CTSC, PSG4, ZNF140, XDH, CSPG5, RCBTB2, LIMD2, TTLL5, ZG16B, JOSD1, CARD11, FES, CYP4A22, JAKMIP3, FBLN5, ZFP42, MOSMO, HBEGF, BBS12, WNT2B, CELSR3, NLRP5, CPA5,
SLC43A1, NIBAN3, PLAC8L1, EGR1, ANGPTL2, MAB21L2, FGFBP3, GALNT15, KBTBD7, ACSF2, CHST1, SLC15A1, MYL2, SLC17A9, LEP, SHMT1, SMURF2, PHF1, COLGALT1, TBKBP1, NXN, GBP1, GAS6, ACSM3, HYAL1,
FAHD2A, OR51Q1, CCBE1, SIGLEC6, PCM1, C1orf53, ADH1B, REG1A, ZNF444, ITGB4, CHID1, SEPTIN2, RBM34, ZNF793, OR13D1, CCDC71L, FBXO36, GRAP2, FGF13, TMEM229A, PGC, CPNE7, OR52A5, VGF, GFUS,
NUDT2, HNF1A, CPT2, MICU3, ALLC, ITGA6, MORF4L2, CST2, CLK1, TRIB2, EBPL, CTSL, BMP2, NPB, LCAT, TMEM63B, KLF17, OR2T10, HARBI1, GP9, SAYSD1, HCST, COMMD8, SLC39A11, IL16,
FERD3L, ANKRD13D, FAM20C, CADM1, CHCHD10, TUBA1A, LMNTD2, PSG1, CLSTN3, CARD16, POMK, PCSK1, SERHL2, GCSAML, DMBT1, MYD88, PRDX5, HMGXB4, MEIS1, CRAMP1, NOX4, ITGA5, PCARE, CLIP3, SPATA32,
ODF2L, KDM5A, OR2T27, CNTNAP1, AGBL5, IFT25, ANKRD62, INSM1, ATXN2, KCTD1, CD34, EID3, RDH14, SHISA4, ILKAP, VAX1, DNAJC14, ZNF425, MAP3K11, TMEM200A, ZNF831, MRAS, EFHC1, TUBB4A, GFRA1,
RALGAPA2, INCA1, CSPG4, ATP6V1G3, LYST, ZNF536, CAPRIN2, KIR2DL4, LZTR1, PLPP2, LRRC17, PSMB11, ARRDC5, MSGN1, MUC1, LMO7, CZIB, UGGT2, NRBF2, RAB8A, NAT8, FAM110B, PIAS1, CPT1C, CABYR,
AFMID, DLK2, CGRRF1, SIVA1, SPHK2, CNN1, H3C4, S1PR1, RSRC2, RNF5, NRXN2, RAB19, TUBA4A, ADAM22, FLNC, CHST5, RCOR2, IFT88, ANXA8L1, LYSMD1, TAF7L, FKBP4, DNAH2, SIGLEC12, GRPR,
RPUSD3, GPX3, FUNDC2, TRAPPC10, TTC5, DENND1B, C19orf38, C11orf52, COBLL1, TMEM143, CD101, FCER2, TAS2R1, SEC24A, CHRNB4, ITGAL, HOXD3, WNT5A, GJA10, ACER2, PRIMPOL, TCL1A, NAXD, TM9SF1, GPR31,
FOXO3, PRICKLE1, UGT1A7, SLC6A15, MPV17L, USP33, PLEKHG4, TMEM150A, GRM4, SLC25A19, CXorf65, SLC22A15, MAMLD1, DNPH1, SP100, LRRC7, MARCHF9, DHX40, SST, C15orf40, METTL23, PAGE2, ARHGAP31, ARHGAP44, SAMD13,
FRG2B, PAX2, HES7, CTNNBIP1, CAMKK2, AKAP11, SLC29A3, EFCAB11, TGFBR3, IFT57, SEPTIN9, SMYD4, TMEM230, PLA2G4D, IL5RA, ATRX, RANBP9, OR1J4, LRRC30, SAG, AKR1A1, PPM1J, WASF3, SECTM1, PSKH1,
AANAT, PITPNM3, MC5R, EFEMP1, C3orf52, CDKN3, RNF181, TXNDC16, NLRP13, GRIK5, GSTM2, CAV3, CDC25A, IFNA7, SERINC4, MPHOSPH9, SHISA5, DDX53, LCE3A, ZNF682, ST3GAL1, MYCBPAP, LRRC71, DCDC2, PSPH,
PYROXD2, CYP4X1, OR1A1, GOLGA8M, KDM4A, PRLH, MAGEH1, RNPEP, PLG, SELENOO, CIMIP2C, TLR10, CASQ2, PPIC, IFITM2, KLHDC8A, PRAMEF4, DYNLT4, SHOC1, PRSS22, PRSS27, ENC1, OR1E2, SCTR, HSP90AA1,
DPP8, GGCT, NAA16, ENDOG, CRYGC, RBM20, GOT1, NPTX2, AGXT, SYNGR2, SLC35F3, MBTD1, LCP1, GALK1, FHL2, DRAXIN, PAPLN, C19orf47, PCMTD2, PDE1A, EEF1AKMT2, PAX4, GALNT14, MRAP2, WDR72,
BNIPL, WFDC10B, SNTB2, TPP1, SORT1, MAGEA10, COIL, CLK2, CLK4, SLC39A1, NTRK2, TTYH2, HYAL2, LYAR, MICOS13, PRDM12, DIPK1C, KRT83, AZU1, CRBN, LNPEP, ROCK1, CALR, TEX29, KCNK2,
SLC2A8, ESPNL, RNASET2, SETD2, CHADL, AK8, PTGER3, KCNJ9, CFAP90, RNF6, ANKRD1, TOGARAM2, STMN4, ACD, SLC26A7, RBM46, PCSK5, TMEM53, IRS2, CIMAP1D, GPC1, PIPOX, UGT3A1, GMFB, CCNA1,
HGD, BPNT1, TMEM116, PROSER2, L3HYPDH, XKR4, TMEM260, OLFM1, RAB43, ATP2A3, CPS1, ARHGEF12, AGL, OTOP3, EPC2, IGF2BP1, CYB5R4, RAC3, SELENOH, WNT3A, MICB, TDRD3, CUL7, ASGR2, NFKBIE,
OR13H1, SLC5A9, APC2, PTMS, MTF2, WNT7B, PCP4, MAPK7, MKRN1, H1-2, RHBDD1, GRM8, DPP7, C1orf115, CIMIP6, BBS9, ATP12A, VAMP2, CST9L, NIT1, ERLN, KIF1B, IL2, CLRN3, DND1,
LHX6, TP53AIP1, BHMT, FGD4, CFAP58, SGSM1, KANK2, LYPLA2, SLC4A5, EEA1, RPS6KA5, ZSWIM5, ZNF813, MAGEB17, ABCC3, PDGFD, TRIM77, IL20RA, NFE2L3, PAK4, PAFAH2, STARD9, PCNT, XIRP2, PTH,
BRD7, ANKRD23, HAL, OR4B1, SPIRE1, CCL5, MAPKAPK2, LRAT, PHGR1, LIMCH1, EPHX1, CYB561, ARPC5, SLC25A14, MSI1, IMPA1, CCDC9B, FABP12, AOC3, GATA2, AXIN2, C16orf86, DNAI1, TCN2, TEKT3,
NUAK2, TNIK, PHF10, PARP12, NPM2, APCDD1L, TMED5, PRKAR2B, GBP6, STK32B, EMP3, STRC, MAST2, TRIM61, GANC, VCF1, TM7SF2, TWF1, PIGH

Link: https://depmap.org/portal/cell_line/ACH-001303
